Organism: Homo sapiens
Source: Harmonizome dataset Sanger Dependency Map Cancer Cell Line Proteomics
Set type: cell line
Association: gene-cell line associations by differential expression of genes across cell lines
Measurement: protein expression by mass spectrometry

Higher abundance (100):
DYNC2H1, DNAJC21, CD81, ANK2, SMARCA1, FLNC, LLGL1, MRC2, NUDCD3, TOPBP1, PPP1R12A, GLG1, ATP11C, CUL4B, DYNC1H1, LOC105373020, FLII, RBFOX2, MSI2, SYPL1, UBE2H, TLE4, PRR11, P3H4, NCS1,
TP53I3, WBP4, CSRP2, MARK3, MAP2K6, TRIM23, TPM1, MXRA7, HEMK2, PHLDB1, PPP1CB, SERPINA10, TAX1BP3, HSDL1, COL18A1, HOMER3, MPHOSPH6, SLC7A1, TLN2, TNFAIP2, ACOX1, SORT1, CD276, ITIH3, YKT6,
CCNH, ARF5, CLIP2, HPGD, MMP14, JCAD, GSN, AP1G1, SFI1, FAHD2A, TAGLN, TMEM167A, C9orf78, RAB7B, GAA, CFAP70, MMP27, ACTR1A, SLC6A16, CKAP2, HIRA, LNPEP, SLC8A1, VMA21, DCBLD2,
LMO7, ALDH1A2, NF2, OFD1, SPDL1, COL6A1, MACF1, RPS3P1, FOSL2, GLIPR2, NAMPT, ARL6IP1, DBN1, TANK, MPDU1, EXOC7, TENM3, LRRC7, PPME1, ANKH, CSPG4, CALD1, NAGK, FKBP7, YWHAQ

Lower abundance (99):
- PIK3R4 (phosphoinositide-3-kinase regulatory subunit 4)
- JUNB (JunB proto-oncogene, AP-1 transcription factor subunit)
- GATC (glutamyl-tRNA amidotransferase subunit C)
- HMCES (5-hydroxymethylcytosine binding, ES cell specific)
- RSL24D1 (ribosomal L24 domain containing 1)
- BCL11B (BCL11 transcription factor B)
- UBE2J1 (ubiquitin conjugating enzyme E2 J1)
- ERCC1 (ERCC excision repair 1, endonuclease non-catalytic subunit)
- CDC26 (cell division cycle 26)
- LGALS8 (galectin 8)
- PPIF (peptidylprolyl isomerase F)
- CLEC2B (C-type lectin domain family 2 member B)
- CYP19A1 (cytochrome P450 family 19 subfamily A member 1)
- STAMBPL1 (STAM binding protein like 1)
- SLC1A5 (solute carrier family 1 member 5)
- OSBPL2 (oxysterol binding protein like 2)
- SACK1C (scaffolding CK1 anchoring protein C)
- EHBP1L1 (EH domain binding protein 1 like 1)
- ICAM1 (intercellular adhesion molecule 1)
- AK2 (adenylate kinase 2)
- DNAJC17 (DnaJ heat shock protein family (Hsp40) member C17)
- SARS2 (seryl-tRNA synthetase 2, mitochondrial)
- MTO1 (mitochondrial tRNA translation optimization 1)
- PTP4A2 (protein tyrosine phosphatase 4A2)
- ANAPC5 (anaphase promoting complex subunit 5)
- LRRC37A5P (leucine rich repeat containing 37 member A5, pseudogene)
- RRP15 (ribosomal RNA processing 15 homolog)
- OR4A7P (olfactory receptor family 4 subfamily A member 7 pseudogene)
- DNTTIP2 (deoxynucleotidyltransferase terminal interacting protein 2)
- AAMP (angio associated migratory cell protein)
- ZNF740 (zinc finger protein 740)
- BNC1 (basonuclin zinc finger protein 1)
- NOP10 (NOP10 ribonucleoprotein)
- FAM107B (family with sequence similarity 107 member B)
- PPP1R13L (protein phosphatase 1 regulatory subunit 13 like)
- ZNF146 (zinc finger protein 146)
- ANAPC2 (anaphase promoting complex subunit 2)
- NLRP2 (NLR family pyrin domain containing 2)
- NKIRAS1 (NFKB inhibitor interacting Ras like 1)
- EEPD1 (endonuclease/exonuclease/phosphatase family domain containing 1)
- SIRT2 (sirtuin 2)
- POLR3C (RNA polymerase III subunit C)
- ERCC6L (ERCC excision repair 6 like DNA helicase)
- CUTC (cutC copper transporter)
- UQCRH (ubiquinol-cytochrome c reductase hinge protein)
- CNOT6L (CCR4-NOT transcription complex subunit 6 like)
- BTD (biotinidase)
- STRIP2 (striatin interacting protein 2)
- COMMD5 (COMM domain containing 5)
- ZGPAT (zinc finger CCCH-type and G-patch domain containing)
- REEP2 (receptor accessory protein 2)
- GATB (glutamyl-tRNA amidotransferase subunit B)
- RIPK1 (receptor interacting serine/threonine kinase 1)
- ZC3H7A (zinc finger CCCH-type containing 7A)
- ARRB2 (arrestin beta 2)
- SNAP23 (synaptosome associated protein 23)
- CDCA5 (cell division cycle associated 5)
- MPI (mannose phosphate isomerase)
- MIX23 (mitochondrial matrix import factor 23)
- MT-ATP8 (mitochondrially encoded ATP synthase 8)
- NT5DC1 (5'-nucleotidase domain containing 1)
- CAV2 (caveolin 2)
- DDX49 (DEAD-box helicase 49)
- INTS2 (integrator complex subunit 2)
- SETD7 (SET domain containing 7, histone lysine methyltransferase)
- SNORA49 (small nucleolar RNA, H/ACA box 49)
- NTPCR (nucleoside-triphosphatase, cancer-related)
- ARMC6 (armadillo repeat containing 6)
- PHF3 (PHD finger protein 3)
- NOMO1 (NODAL modulator 1)
- UACA (uveal autoantigen with coiled-coil domains and ankyrin repeats)
- FERMT3 (FERM domain containing kindlin 3)
- MCAT (malonyl-CoA-acyl carrier protein transacylase)
- DTNBP1 (dystrobrevin binding protein 1)
- SIX4 (SIX homeobox 4)
- PRR36 (proline rich 36)
- RFX1 (regulatory factor X1)
- AKAP10 (A-kinase anchoring protein 10)
- MIA2 (MIA SH3 domain ER export factor 2)
- FILIP1 (filamin A interacting protein 1)
- TP53 (tumor protein p53)
- MADD (MAP kinase activating death domain)
- NVL (nuclear VCP like)
- RPS19BP1 (ribosomal protein S19 binding protein 1)
- COMTD1 (catechol-O-methyltransferase domain containing 1)
- MFAP1 (microfibril associated protein 1)
- RDH10 (retinol dehydrogenase 10)
- CCDC86 (coiled-coil domain containing 86)
- RPUSD2 (RNA pseudouridine synthase domain containing 2)
- C1orf116 (chromosome 1 open reading frame 116)
- RPS6KB1 (ribosomal protein S6 kinase B1)
- PIN4 (peptidylprolyl cis/trans isomerase, NIMA-interacting 4)
- ANKRD30B (ankyrin repeat domain 30B)
- HMGCR (3-hydroxy-3-methylglutaryl-CoA reductase)
- IFI35 (interferon induced protein 35)
- CDK12 (cyclin dependent kinase 12)
- ARHGAP21 (Rho GTPase activating protein 21)
- IBA57 (iron-sulfur cluster assembly factor IBA57)
- SYTL1 (synaptotagmin like 1)

Gene set: D-245MG
cell line derived from central_nervous_system (Catalogue of Somatic Mutations In Cancer)
Link: https://cellmodelpassports.sanger.ac.uk/passports/SIDM01021
